histone methyltransferase activity
Danio rerio, Gene Ontology annotations

Catalysis of the reaction: S-adenosyl-L-methionine + histone = S-adenosyl-L-homocysteine + methyl-histone. Histone methylation generally occurs on either an arginine or a lysine residue.

Identifier: GO:0042054
Synonyms: histone methylase activity; histone N-methyltransferase activity
Parent terms: is a protein methyltransferase activity; is a histone modifying activity
Child terms with annotated genes: histone H3 methyltransferase activity (38); histone H4 methyltransferase activity (10); histone H2A methyltransferase activity (1)
Aspect: molecular function
Evidence codes: IBA biological aspect of ancestor; IEA electronic annotation; ISS sequence or structural similarity

Genes annotated directly (8):
- prmt6 (protein arginine methyltransferase 6): enables, ISS; IBA
- prmt1 (protein arginine methyltransferase 1): enables, IBA
- ntmt1 (N-terminal Xaa-Pro-Lys N-methyltransferase 1): enables, ISS
- kmt5aa (lysine methyltransferase 5Aa): enables, ISS
- prmt8b (protein arginine methyltransferase 8b): enables, IBA
- prmt2 (protein arginine methyltransferase 2): enables, IBA; IEA
- setd7 (SET domain containing 7, histone lysine methyltransferase): enables, ISS
- prmt7 (protein arginine methyltransferase 7): enables, IBA

Genes annotated directly: enables, IEA (21):
- ash1l (ASH1 like histone lysine methyltransferase)
- dot1l (DOT1 like histone lysine methyltransferase)
- ehmt1a (euchromatic histone lysine methyltransferase 1a)
- ehmt1b (euchromatic histone lysine methyltransferase 1b)
- ehmt2 (euchromatic histone lysine methyltransferase 2)
- ezh1 (enhancer of zeste 1 polycomb repressive complex 2 subunit)
- ezh2 (enhancer of zeste 2 polycomb repressive complex 2 subunit)
- kmt5ab (lysine methyltransferase 5Ab)
- nsd1a (nuclear receptor binding SET domain protein 1a)
- nsd1b (nuclear receptor binding SET domain protein 1b)
- nsd2 (nuclear receptor binding SET domain protein 2)
- nsd3 (nuclear receptor binding SET domain protein 3)
- prdm2b (PR domain containing 2, with ZNF domain b)
- prdm6 (PR domain containing 6)
- prdm9 (PR domain containing 9)
- setd2 (SET domain containing 2, histone lysine methyltransferase)
- setdb1a (SET domain bifurcated histone lysine methyltransferase 1a)
- setdb1b (SET domain bifurcated histone lysine methyltransferase 1b)
- setdb2 (SET domain bifurcated histone lysine methyltransferase 2)
- suv39h1a (SUV39H1 histone lysine methyltransferase a)
- suv39h1b (SUV39H1 histone lysine methyltransferase b)

Further genes annotated to more specific terms (22):
- smyd2a (SET and MYND domain containing 2a)
- smyd3 (SET and MYND domain containing 3)
- kmt2ca (lysine methyltransferase 2Ca)
- kmt5c (lysine methyltransferase 5C)
- carm1 (coactivator associated arginine methyltransferase 1)
- setd3 (SET domain containing 3, actin histidine methyltransferase)
- setd1a (SET domain containing 1A, histone lysine methyltransferase)
- smyd4 (SET and MYND domain containing 4)
- kmt5b (lysine methyltransferase 5B)
- kmt2bb (lysine methyltransferase 2Bb)
- smyd1a (SET and MYND domain containing 1a)
- kmt2a (lysine methyltransferase 2A)
- smyd5 (SMYD family member 5)
- mettl23 (methyltransferase 23, arginine)
- prdm16 (PR domain containing 16)
- smyd2b (SET and MYND domain containing 2b)
- kmt2d (lysine methyltransferase 2D)
- jarid2b (jumonji and AT-rich interaction domain containing 2b)
- kmt2cb (lysine methyltransferase 2Cb)
- setd1bb (SET domain containing 1B, histone lysine methyltransferase b)
- setd1ba (SET domain containing 1B, histone lysine methyltransferase a)
- kmt2ba (lysine methyltransferase 2Ba)
